METHYL 7-DESHYDROXYPYROGALLIN-4-CARBOXYLATE
Homo sapiens, DGIdb

Targets (9):
- ALDH1A1 (aldehyde dehydrogenase 1 family member A1): DTC
- APEX1 (apurinic/apyrimidinic endodeoxyribonuclease 1): DTC
- HPGD (15-hydroxyprostaglandin dehydrogenase): DTC
- HSD17B10 (hydroxysteroid 17-beta dehydrogenase 10): DTC
- KDM4E (lysine demethylase 4E): DTC
- MAPT (microtubule associated protein tau): DTC
- POLK (DNA polymerase kappa): DTC
- RECQL (RecQ like helicase): DTC
- VDR (vitamin D receptor): DTC
